Gene set: r8 (gustatory) part of solitary complex
Species: Mus musculus (genes given as human orthologs)
Database: Harmonizome dataset Allen Brain Atlas Adult Mouse Brain Tissue Gene Expression Profiles
Set type: tissue
Association: gene-tissue associations by differential expression of gene across tissues
Measurement: gene expression by in situ hybridization

High expression (604):
GABRR2, WFIKKN1, SIGLEC9, TM9SF2, PUS7, HOXA2, DCDC1, KCNA5, ADSS2, WT1, CUL4B, NFATC2IP, SLC35B1, LHFPL2, EIF3H, PRKAR1B, CAPN7, ASB2, SARAF, NOP10, SYCP3, BICD1, SLC30A7, SPINT4, CFDP1,
OR51T1, ITPRIP, NSDHL, ZNF704, A4GALT, PAX4, NRSN2, LEPROT, UCHL1, MKKS, BTRC, OAT, SHOC2, COL8A1, TAGLN2, ING1, MIER3, RAB2A, MISO1, PRPF3, PSMF1, RBMS3, PAFAH1B3, ZFTRAF1, NPFF,
LCN6, VSIG1, RS1, FASN, NRL, HAUS1, PARG, KLF1, INMT, PRORP, OR10C1, BHMT2, SMIM23, NTRK1, PANX1, DDX11, LRRIQ4, ARHGEF10L, WDR70, JAG2, VRTN, LASP1, PTGR2, ANKRD61, PLAAT5,
MGAM, SCN9A, LRP1B, PCDHGB1, ADAP2, IQCH, LEMD3, FECH, PDE3B, NPR3, CCDC154, CISD3, NDUFC1, KLHDC10, PSEN1, SEMA6D, ATP13A2, RAB23, PCSK4, EIF2S3, GAN, TMPRSS11F, HYAL2, MRTO4, KAT5,
RBM3, SNX3, TARM1, HMOX1, FIMP1, GYG1, MAST2, IFNE, OLIG3, UHMK1, FUNDC1, TXN, BIVM, TMX1, SLURP1, ADPRH, MCTS1, PIGX, HMX1, LRRC52, RBIS, HYPK, TPRG1L, MPZ, RGN,
AKR1B1, STAR, TASL, PHF6, FOXO4, LRRC47, TYW3, BEND3, COL13A1, COG5, UGT1A6, LMX1A, MUL1, ZNF251, ACACA, AGTPBP1, MAPK11, TRIM66, CEP164, C1GALT1C1, FZD10, TAFAZZIN, DSC2, CFAP36, EIF3K,
RRM2B, MITF, DYDC2, PPFIBP2, TMEM208, FOXI2, GPI, ZNF827, POLDIP2, TMEM192, ATP10B, ELAVL1, SDR16C5, GHR, GATAD1, IFT74, UBFD1, BBS1, LGALS4, DDRGK1, KL, SERAC1, ATP9B, GREB1L, SCAPER,
PKD1L2, NODAL, ZNF846, PACSIN3, DHX37, PTBP2, SNAP23, HIGD2A, LRRC34, KMT2A, FDPS, MPHOSPH8, ARMCX5, NFRKB, ACAT1, SUPT16H, STAB2, LCN10, F11R, ETV3, MAP4K2, ACP1, TAS2R38, FAM53C, UNC93A,
PIK3C3, SRI, FAM217A, ZNF142, PNMA8B, TAFA5, FSAF1, CADM1, LRRC72, ZNF616, RUSF1, SRP68, TMT1A, LZTFL1, ADAMTS6, MGRN1, ZIC3, REM1, MTHFD2L, RACK1, TBATA, RAB29, TGFB1, MRPS25, NCAPH2,
CSGALNACT2, LRP5, KCNJ14, RABGAP1, TTC34, RLIG1, RPL23, METTL27, GADD45GIP1, LRRC8E, HDHD3, TAAR9, KRT35, EMC8, MSGN1, USP22, CLCN3, MARS1, PPP2R3C, MMUT, ARHGEF16, SCGN, ELF3, ALMS1, CACUL1,
APOA5, EEF1A1, XPNPEP2, FMN1, TLR7, ABHD12, TAF7L, PARVA, SMARCA5, GAL3ST2, SAT2, SRP19, PATE2, PLEKHN1, DNAH6, ST8SIA4, KCP, LIG1, LRRC58, UTS2B, ID1, CHM, SLC6A16, CECR2, FAM170A,
NUS1, RBM47, TMTC3, PRSS38, PLEKHB2, GPR139, LY6G6C, ANTKMT, MSRB3, FKBP7, LAMB1, IPO8, GPATCH11, MTMR2, MAP2K7, KDM2A, GFRAL, ADAM9, CATSPER2, MFAP5, CIMAP1A, AZIN2, ADAMTSL4, VIT, PEX11B,
INTS11, SLC39A6, NDST2, RAB22A, PSMD1, CAPN1, SLC23A3, MAGED1, FAM227A, CELSR1, YWHAZ, RBPJL, ATG14, AICDA, RCAN3, CHEK2, MET, PHKG2, ALDH1A3, EME1, TAMM41, APCS, SELENON, JAK3, TMOD3,
RUVBL1, AIF1, CCDC38, SNX32, HOXB2, TYMP, MAVS, WIF1, UTP14A, UAP1, PARN, ZNF786, SACK1B, SRPRA, PHOX2A, CCDC90B, RNF215, COG7, PLEKHM1, CHID1, VPS37B, ACSL3, GAB1, MOB4, BPIFA3,
CHRNB1, CAPNS1, ADAMTS10, ZMYM4, RIT2, IFT22, CEP57, CLEC10A, ZFX, FZD4, SERPINA3, UBE3C, CTNNBIP1, KPLCE, EHD4, TRAPPC8, AP1M1, RB1CC1, RIIAD1, MICU3, NRP2, SPTSSA, EMC10, GPER1, MOCS2,
NEK9, TADA2B, IPMK, SRP54, SREBF1, FAU, BORCS8, SACK1E, IP6K1, MSL1, NDUFAF7, UQCC6, COPS6, MKNK2, PLEKHA3, MYOT, SLC9D1, SPMAP2, ALX1, SNRNP40, ARFGEF3, MAP4K5, LAMA1, MOSPD3, EID1,
NUDT18, HIGD1A, SYCE2, LY6G6D, RPS26, SPIN1, TMEM43, MPP1, PACRG, EXOG, ARTN, WSB1, C12orf56, DNAJC9, CIB4, NRSN1, TOR1AIP1, AIFM2, TBC1D15, UQCRFS1, TUBB1, MOCOS, CLDND1, FAN1, SLC4A2,
SUDS3, ITPKB, CNDP2, KCNH2, GAS2L1, ANGPTL6, KRT32, TPD52L2, RRM1, KIF9, SNAPC1, WDR20, FLOT2, USP29, MAB21L2, NDUFS1, GEMIN5, ABHD8, WDR1, PTCRA, RTL5, CTRL, CHCHD4, RHBDF1, SH2D1B,
SPOCK2, SLC39A9, TMC7, ARHGEF17, CREB3L2, STX17, HOXB5, LIPT2, POLR3E, ADAM19, UBE2L3, ZFHX4, SLC13A4, DCUN1D4, USP49, SYNJ2BP, CAB39, CNGB3, KLK14, LINGO4, FGGY, CLN8, ARID5B, CHRM5, PTOV1,
DAO, IQCJ, NAE1, RGS10, CACNA2D2, KLHDC2, ZNF341, SAXO1, SDHB, DNAAF9, RASGRP3, XPO6, WRNIP1, PTDSS1, UPF3A, GREM2, MYO7A, CLTC, GANAB, GLIPR2, NAT9, LCMT2, ASAH1, LAX1, TCFL5,
PLAC8, AP3B2, SNX19, LOC728392, MSMO1, PIGT, METTL15, CKAP2L, DDT, VPS35L, BEST1, NXF1, RNF168, GTF2F1, TCIRG1, CD80, GLT1D1, DMAC2L, DEFB116, PLEKHG2, MRPL19, DNTTIP2, IHO1, RHOV, FAM174A,
CCL11, RMDN3, ALDH1A2, ANKRD6, SEC23A, NICN1, NACC1, GPRIN2, S100A10, SMG1, DISP2, CLINT1, HOXB3, TSHB, ERVFRD-1, TRMT112, RBBP5, ARHGAP44, TMEM139, EVX1, PEPD, VEGFB, IGSF23, MAST4, LYSMD1,
CDC42BPB, IGDCC4, UBR1, MAP4K4, PSPN, LAPTM4B, C1QTNF9B, RCL1, SMAP2, PIDD1, MICOS10, SYF2, YPEL4, FLNA, CREBL2, CLPTM1, PENK, IZUMO1R, MFRP, STK32A, PLEKHM2, B3GAT3, B4GALNT2, RTRAF, EIF2S2,
HM13, LAMC3, ADGRG4, TMEM225, C12orf43, TTC33, MGAT4B, YJU2B, SUPT3H, LMOD3, DCHS1, DMBX1, DRAP1, TMCO1, PRXL2B, MSH6, PTPN7, RPN2, SLC24A4, PRR32, CLEC4D, H3C8, NMU, RPS11, LRRC14,
FHOD3, SEH1L, DNM1L, STIP1

Low expression (445):
NIPAL2, PCK2, CYP3A5, GYPC, TAGAP, CD40, GDPGP1, KMT5B, REEP3, KRAS, NOP16, GPR3, LYRM2, POLR1G, NABP2, RGMB, C11orf24, PLPPR5, NOX4, MCOLN2, ARSK, SCLY, YIPF5, CBX2, AIRIM,
CXCL17, APPBP2, DERL1, KCNK10, MACIR, TMT1B, AREG, CDC42EP1, EMP3, FMO2, MELTF, NMI, ALG3, FNDC7, PAN3, POLR2H, MICAL2, EIF3M, RIOK2, RNF180, SRPX2, ITGAV, ECHDC1, LOX, ARHGEF2,
EMC3, THAP1, CCDC181, UBE2M, E2F1, FUBP1, MAGEH1, RNFT1, TUBG2, LUC7L, WDR91, BROX, MYF6, KRT13, BKGD, GBP7, DHRS11, PADI6, CDC42SE1, LTV1, UBE2I, IDO2, TMEM174, FLCN, ALDH3A2,
DCAKD, GATD1, SYS1, GIMAP6, AUP1, NXT1, NXNL1, APOC4, ALAS1, XCR1, ARAF, CPT1B, PLCL2, EIF3B, RHOU, NTMT1, BORCS7, FANCD2, NUP88, MED29, TSSK2, TEX13A, ITGB7, XRCC4, SERBP1,
HSD17B4, ECT2, NUDC, TLCD4, F2RL1, PLEKHO2, BSND, SNRNP70, CTSE, WASHC3, LMCD1, MTMR4, SMTNL1, NEK6, RPL27, GPR26, ARF6, ZCWPW1, METTL22, MED27, GPR4, C10orf53, CTSA, PRKD3, POFUT3,
FBP1, TSPAN9, INCA1, LMBR1, CHAC2, PHF23, ANAPC1, DEGS2, APIP, NUDT2, PIGL, BLK, RAB17, B9D2, RNF122, PLEKHF1, HHIPL2, HSD3B2, AKAP10, BSPRY, TTC8, RRH, EDARADD, EDF1, MYL6B,
ENG, VMAC, CNTROB, AZGP1, ABHD13, KDM3A, ZNF22, PGLYRP1, PGLS, ACOXL, C6orf62, SCN5A, IL31RA, FGB, PRMT2IP, ELL, SLC19A3, MAK16, NUP42, BTBD6, SLC35F4, SMIM24, STAMBP, VILL, RAB24,
POLE2, RP1L1, PKM, KANSL1, SSR3, CCDC59, TSPYL1, AGBL5, TMEM168, LYPLAL1, XRCC6, ZDHHC4, MTMR10, IGSF3, MPDU1, CFAP410, DIAPH3, MDFI, PHTF2, TRIM47, FANK1, WDR45B, BHLHA15, RITA1, AGPAT1,
NR4A1, NONO, ABHD16A, POLE3, MPRIP, SP110, BCO1, COMT, TRIB2, SGCE, MAST3, DNASE1L3, COG2, ENAM, PGM5, RPAP2, CNNM4, PAFAH1B2, TCEAL7, ARHGEF18, WAC, AGXT, DYNLRB2, SFSWAP, ANPEP,
DHX33, GTF2E2, HYAL1, ARHGAP17, LRRC40, MRPS16, CALHM2, SPTB, PDC, MMADHC, KRT79, DCTN5, SERPINA1, NLRX1, GNL3, CNOT10, CCDC77, FAM20B, TUFT1, WIPI1, ENOX1, RHEBL1, BANP, CSTPP1, GAST,
ANXA13, MUC6, VTI1B, RAD51AP1, RTN1, RNF144B, MFAP2, OR4B1, CENPB, SH3YL1, GUK1, LNX2, CAPG, PLA2G15, STMN4, MTERF4, ATAD1, GABRB2, ISCA1, B3GNT3, CA4, CHMP7, CLDN18, COL22A1, SAV1,
CAAP1, JAM2, FAM110A, PFAS, GGA1, CORT, SQOR, EPHA5, FXR2, PSMB8, HOXC12, CCL21, PCED1B, NCBP3, RSBN1, ELOVL3, FIZ1, ZMYND11, RICTOR, RNASEK, AAR2, ARHGAP45, DHX32, IFI44L, PROZ,
KCNK5, IL24, C1RL, BTBD3, CENPH, FAHD1, DYNC1LI1, STIM1, LENEP, NFIX, TAOK1, HMG20A, ESCO2, SERPINA9, CIMAP2, XXYLT1, MAPK7, RCE1, MED13L, GCA, UBL7, CCDC125, SLC36A2, TDRD3, TMEM116,
GNMT, SAR1A, MTMR12, SLC25A35, KCNE4, SIRT3, DDB2, TCL1A, BMP15, KIAA1191, MYNN, EPB41L2, RFX7, FAM32A, LRRC42, SOBP, CCDC198, NOC4L, GABRA5, COMMD3, ATF7IP2, ZFP28, SMPD2, RABIF, G3BP1,
YIPF4, CILK1, ANG, NMD3, UBR7, RRP7A, F13B, SPATA2L, MAP7, GAMT, NSMCE4A, MRPL36, REXO2, C19orf25, ZFAND6, NR3C1, MCM5, MAFB, DPYD, HNRNPLL, LOXL3, ARHGAP24, WDR83, GLE1, HTRA3,
DGAT2, TIMM17B, GDF6, TWSG1, MOCS3, PRSS23, RNPC3, PALM, NNMT, TNFRSF17, EGFL7, ELP2, CHSY1, E2F7, NDUFAF4, SORCS2, SHOC1, KCTD13, PES1, CORO1A, MTG2, POP1, FGD2, RPUSD1, AVPI1,
EBI3, TERT, EIF3I, NUDT15, JADE1, PRR23A, MYLIP, BPIFB4, CLEC1B, ATP1B1, ELK4, SMPD4, UHRF1, OXSM, MRPL30, CRYBG1, OR1L6, EXOSC7, AHR, SDHC, IFFO2, TIA1, PHLDA1, ADA, MAD2L2,
RCC1, TIMMDC1, PHF14, PPP1R16B, CDK5R2, PIK3R6, STRC, NCK2, JAML, ZNF410, GAL3ST1, PIP5K1A, SETD4, C9orf152, TRAFD1, RSU1, EXOSC10, PANK1, NCK1, NPEPPS
